Disease: leukoencephalopathy with vanishing white matter 5
Species: Rattus norvegicus
Database: Rat Genome Database disease ontology annotations
Description: A leukoencephalopathy with vanishing white matter that has material basis in homozygous or compound heterozygous mutation in the EIF2B5 gene on chromosome 3q27.
Identifier: DOID:0070367
Synonyms: CLE; Cree leukoencephalopathy; VWM5
Parent terms: is a leukoencephalopathy with vanishing white matter
Evidence codes: ISO sequence orthology

Genes annotated directly (4):
- Eif2b3 (eukaryotic translation initiation factor 2B subunit gamma): ISO from ClinVar PMID:16807905
- Eif2b4 (eukaryotic translation initiation factor 2B subunit delta): ISO from ClinVar PMID:15054402
- Eif2b5 (eukaryotic translation initiation factor 2B subunit epsilon): ISO from OMIM; ISO from ClinVar PMID:11704758
- Huwe1 (HECT, UBA and WWE domain containing E3 ubiquitin protein ligase 1): ISO from ClinVar PMID:25741868
